programmed cell death involved in cell development
Homo sapiens, Gene Ontology annotations

The activation of endogenous cellular processes that result in the death of a cell as part of its development.

Identifier: GO:0010623
Parent terms: is a programmed cell death; is a cellular developmental process; part of cell development
Aspect: biological process
Evidence codes: IBA biological aspect of ancestor; IEA electronic annotation; ISS sequence or structural similarity

Genes annotated directly (2):
- DNASE1L3 (deoxyribonuclease 1L3): involved in, IBA
- NTRK1 (neurotrophic receptor tyrosine kinase 1): involved in, ISS; IEA
